Organism: Homo sapiens
Source: Enrichr library Rare Diseases AutoRIF ARCHS4 Predictions
Set type: genes associated with a disease
Resource: https://amp.pharm.mssm.edu/geneshot/

Genes (200):
SLC39A14, AGXT, CYP4A11, SERPINA5, SERPING1, CFHR5, SERPINA11, F11, ORM2, MST1, HPR, POR, TAT, FGG, RARRES2, SLC22A1, SAA4, RGN, TF, C3P1, SARDH, PIPOX, PCYT2, SDS, INHBC,
ASGR2, ARG1, GLUD1, RP11-903H12.5, TDO2, F7, A2M, SERPINA4, MASP2, SEMA4G, ITIH1, ABCG8, ABCB4, SERPINC1, APOC1, ADH1C, HPD, ABCG5, SERPINF2, BHMT2, LPA, GJB1, APOM, C4A, C2,
ABCB11, SLCO1B1, ITIH3, PCK2, FTCD, PON1, FMO5, SLC38A3, FETUB, UGT1A4, CFI, UGT2B7, ACSM5, AGXT2, PLG, UGT2B10, ATRN, GLYAT, CYP2C9, CYP2C8, CPN1, HAO1, ANG, FGA, MST1P2,
PROC, APOF, GYS2, F10, TM4SF5, APOH, C5, CFHR2, HYAL1, ANGPTL3, DPYS, TMPRSS6, ABCC6, FGFR4, F9, ACOT12, HGD, ACSM2B, AGT, CRYAA, SERPINA7, SULT2A1, CYP2D6, VTN, SERPIND1,
ORM1, ADH1A, F12, MTND4P20, RP5-966M1.6, AFM, APOC3, C9, TMT1A, SLC2A2, CP, ITIH4, C4B, RRBP1, MAT1A, RP4-608O15.3, CFHR3, FGL1, PLGLB2, CFHR1, MBL2, AMBP, MLXIPL, SEC16B, APOC4,
C2orf72, NR1H4, CYP8B1, C8B, ACOX2, ADH6, C4BPA, HPN, A1CF, ABCC2, AADAC, PROS1, HNF4A, PLA2G12B, C8A, F13B, APOB, FMO3, ALB, HPX, UGT2B4, PGLYRP2, APCS, CYP4A22, APOC2,
APOA5, F5, ITIH2, C3, SLC25A47, KNG1, NR1I2, SERPINF1, HRG, ADH4, GLYCTK, AOX1, RBP4, ASGR1, HAO2, CYP2E1, CPB2, SLC10A1, EPHX1, OTC, SLC22A7, ASL, CES1, C4B_2, HP,
OAF, PAH, F2, SERPINA1, SMLR1, BAAT, HSD17B6, HGFAC, CFB, G6PC1, FGB, C1S, EHHADH, APOA2, PRODH2, APOC4-APOC2, ALDH4A1, SELENOP, UROC1, AHSG, CFH, AKR1C4, GNMT, CFHR4, PC

Gene list: Eagle syndrome
